Organism: Homo sapiens
Source: Human Phenotype Ontology gene annotations

Genes with this phenotype in their diseases (5):
- MMP2 (matrix metallopeptidase 2): multicentric osteolysis, nodulosis, and arthropathy (OMIM:259600)
- OCRL (OCRL inositol polyphosphate-5-phosphatase): oculocerebrorenal syndrome (OMIM:309000)
- PSMB4 (proteasome 20S subunit beta 4): proteasome-associated autoinflammatory syndrome 3 (OMIM:617591)
- PSMB8 (proteasome 20S subunit beta 8): proteasome-associated autoinflammatory syndrome 1 (OMIM:256040, 17/19)
- TRAPPC2 (trafficking protein particle complex subunit 2): Spondyloepiphyseal dysplasia tarda (ORPHA:93284, occasional)

Phenotype: Finger swelling
Enlargement of the soft tissues of one or more fingers.
Identifier: HP:0025131
Synonyms: Swelling of fingers; Swollen finger; Swollen fingers
Parent terms: is a Abnormal finger morphology
